GO term: sensory organ development
Species: Mus musculus
Database: Gene Ontology annotations
Description: The process whose specific outcome is the progression of sensory organs over time, from its formation to the mature structure.
Identifier: GO:0007423
Synonyms: sense organ development
Parent terms: is a animal organ development
Child terms with annotated genes: eye development (460); sensory organ boundary specification (1); ear development (279); nose development (16); tongue development (26); neuromast development (2); taste bud development (2); otic vesicle development (15); sensory organ morphogenesis (334)
Aspect: biological process
Further genes annotated only to more specific terms: 684
Evidence codes: IBA biological aspect of ancestor; IEA electronic annotation; IEP expression pattern; IMP mutant phenotype

Genes annotated directly (4):
- Tfap2a (transcription factor AP-2, alpha): involved in, IEP PMID:7555706
- Tfap2b (transcription factor AP-2 beta): involved in, IEP PMID:7555706
- Grin2b (glutamate receptor, ionotropic, NMDA2B (epsilon 2)): acts upstream of or within, IMP PMID:8789948
- Sox3 (SRY (sex determining region Y)-box 3): involved in, IMP PMID:17728342

Genes annotated directly: involved in, IBA (23):
Neurod6, Neurod1, Pax5, Neurog2, Ascl2, Olig1, Olig2, Bhlha15, Ascl1, Pax8, Myo7b, Pax4, Neurod2, Neurog1, Myo7a, Atoh1, Olig3, Neurog3, Pax2, Pax6, Bhlhe23, Atoh7, Bhlhe22

Genes annotated directly: involved in, IEA (6):
Atp2b2, Atp2b3, Ihh, Lamc3, Shh, Tgfb2
